# bacterial gastritis

Organism: Mus musculus
Source: Alliance of Genome Resources disease annotations
Evidence codes: IEA electronic annotation

A gastritis that involves inflammation of the stomach lining caused by bacteria. The disease has symptom abdominal pain, has symptom indigestion, has symptom ulcer formation, has symptom abdominal bloating, has symptom nausea and has symptom vomiting.

Associated genes (4):
- Mir146 (microRNA 146): marker via orthology, IEA based on MIR146A (Hsa)
- Jak2 (Janus kinase 2): marker via orthology, IEA based on JAK2 (Hsa)
- Mir375 (microRNA 375): marker via orthology, IEA based on MIR375 (Hsa)
- Trem1 (triggering receptor expressed on myeloid cells 1): marker via orthology, IEA based on TREM1 (Hsa)

Identifier: DOID:4033
Parent terms: is a bacterial infectious disease; is a gastritis
